cel-miR-57
Caenorhabditis elegans, TargetScan Worm 6.2

Method: predicted from conserved seed matches in 3' UTRs; 8mer sites are usually the strongest, then 7mer-m8 and 7mer-A1

Predicted targets with a conserved site (34):
Glutaredoxin, lrp-2, R05G9R.1, F43G6.4, nhr-1, T27E4.7, lin-39, mod-1, grd-1, cutl-15, nob-1, col-17, cyk-1, ATPase, cam-1, ltd-1, ztf-27, T01G9.1, fbn-1, cdh-9, F53A10.2, ser-3, F44E2.4, unc-62, F26E4.3,
suco-1, C03H12.1, B0286.1, C17G1.5, jun-1, K09A9.6, mom-5, kel-8, wsp-1
